Gene list: MP:0008053 abnormal NK cell differentiation
Species: Mus musculus
Database: Enrichr library MGI Mammalian Phenotype 2017
Set type: genes associated with a phenotype

Genes (9):
- Gfi1 (growth factor independent 1 transcription repressor)
- Tbx21 (T-box 21)
- Itgb2 (integrin beta 2)
- S1pr5 (sphingosine-1-phosphate receptor 5)
- Tusc2 (tumor suppressor 2, mitochondrial calcium regulator)
- Pik3cg (phosphatidylinositol-4,5-bisphosphate 3-kinase catalytic subunit gamma)
- Nfil3 (nuclear factor, interleukin 3, regulated)
- Syk (spleen tyrosine kinase)
- S1pr1 (sphingosine-1-phosphate receptor 1)
